# oligosaccharide metabolic process (GO:0009311)

Organism: Danio rerio
Source: FishEnrichr library GO Biological Process GeneRIF Predicted zscore
Set type: genes predicted for the term from their co-expression with genes already linked to it

Genes (46):
abcc6a, abrab, agr2, aicda, asic1a, avpr1ab, cldnb, crabp2a, dnaaf11, draxina, egfra, enpp2, fgfrl1b, hsp70.3, hsp90aa1.2, ifng1r, jag1b, jupa, ldb2a, lmx1bb, lum, ly86, mtf1, mthfd1a, mul2,
notum2, nr5a1a, ntn5, pdlim5a, plin6, ptgdsb.1, pth4, sim1a, slc4a1b, smad3a, smad7, smad9, sox17, tfap2c, tgfb1a, tmem41b, tnfrsf1a, tp63, twist3, twsg1a, upk3b
